histone H4K91 ubiquitin ligase activity
Mus musculus, Gene Ontology annotations

Catalysis of the transfer of a ubiquitin molecule to histone 4 at the lysine-91 residue.

Identifier: GO:0141000
Synonyms: histone H4-K91 ubiquitin ligase activity; histone ubiquitin ligase activity (H4-K91 specific)
Parent terms: is a histone H4 ubiquitin ligase activity
Aspect: molecular function
Evidence codes: IEA electronic annotation; ISO sequence orthology

Genes annotated directly (1):
- Dtx3l (deltex 3-like, E3 ubiquitin ligase): enables, IEA; ISO
